microRNA: hsa-miR-376a-3p
Species: Homo sapiens
Database: DIANA-TarBase v9

Targets supported by HITS-CLIP (390):
A2M, ACACA, ACOX1, ACSL6, ADAM23, ADGRB2, ADGRL1, ADGRL3, AGO3, AHI1, AK5, AKAP10, AKIRIN2, ALDH2, AMER2, AMPH, ANK2, ANKIB1, AOX1, ARB2A, ARFGEF2, ARFGEF3, ARHGAP18, ARHGAP19-SLIT1, ARHGAP20,
ARHGAP29, ARL14EP, ASH1L, ASH2L, ASTN1, ATF7IP, ATG14, ATM, ATP2B2, ATP2B3, ATP7A, ATR, B4GALT3, BCAN, BIRC6, BMP2K, BMP8A, BRPF3, C18orf32, C2CD5, CAB39L, CACNA2D1, CACNA2D3, CADPS2, CAMK4,
CAMKK1, CASP2, CCDC186, CCDC88A, CCNT2, CEP41, CHST1, CHST10, CHST2, CIPC, CLASP2, CLCN5, CLPX, CNDP1, COG3, CORO2B, CPEB3, CPEB4, CRB2, CRNKL1, CRY1, CRYBG3, CRYM, CSGALNACT2, CTNNA3,
CTNND2, CYP26A1, CYRIA, DBT, DCAF1, DCAF12L2, DCLK1, DCLK2, DCUN1D1, DDHD1, DENND5B, DICER1, DIP2B, DLG2, DLGAP4, DNAH17, DNAL1, DOCK10, DOCK3, DOCK4, DYNC1H1, DYNC1I1, DYSF, EFR3B, EHMT2,
ELOVL2, ELP4, ENPP4, ENSG00000228144, ENSG00000256566, ENSG00000272410, ENSG00000272772, ENSG00000281938, ENSG00000285238, ENSG00000288683, ENSG00000288894, ENSG00000290315, EPHA5, ERBB4, ERBIN, ERCC4, ERO1A, ERO1B, ESCO1, ETV1, EXTL3, FAM171A2, FARSB, FAT4, FBXO34,
FBXW7, FCGR2A, FIG4, FLT1, FLT4, FRYL, FST, FSTL5, GATAD1, GATB, GFOD2, GGT7, GJB6, GLUD2, GNPTAB, GPATCH3, GPR34, GPRC5B, GRIN2A, GRK4, GRM3, GRM7, GSTO2, GTF2A1, HCFC2,
HDAC5, HERC1, HERC2, HIVEP1, HNRNPLL, HNRNPUL2-BSCL2, IL6ST, INA, INSIG2, INTU, IRF2BP2, ITPR2, ITSN1, JADE1, JADE2, JARID2, KCND3, KCNH1, KCTD12, KDM5B, KIAA0319, KIF1A, KIF1B, KLF15, KLF7,
KLHL12, KLHL24, KLHL27, LAMA2, LMBRD2, LONP2, LPAR1, LRBA, LRP1, LRP2, MAGI2, MALSU1, MAN1C1, MAN2A2, MAP1A, MAP2K4, MAPT, MARK1, MBD5, MBNL2, MCM3AP, MED12, MED12L, MED16, MEDAG,
MEGF10, MIA-RAB4B, MIGA1, MMP16, MSANTD3-TMEFF1, MTURN, MYO5A, MYPOP, NAA35, NANP, NAPB, NBAS, NCDN, NECAB1, NEUROD6, NFAT5, NFATC3, NFIB, NGLY1, NIPSNAP3B, NKAPD1, NLE1, NME7, NOL9, NRIP1,
NRN1, NRXN1, ORC4, OSBPL1A, PAK3, PBRM1, PCDH19, PDE10A, PDGFRB, PDIA3, PEAR1, PEDS1, PEDS1-UBE2V1, PHACTR1, PHF2, PHF21A, PIAS1, PIK3CB, PIK3R4, PITPNM2, PJA1, PLCL1, PLD5, PLEKHA5, PLEKHG1,
PMP2, POMT2, PPIL6, PPP2R5A, PRAG1, PRLR, PRR3, PRTG, PTK2B, PTPN4, PTPRG, PTPRJ, QSER1, RAB21, RAB4A, RAB4B, RAB4B-EGLN2, RAD54L2, RALGAPB, RAPGEF5, RASAL1, RASD1, RBM33, RDH14, RELN,
RFX7, RGS1, RGS4, RIC1, RIF1, RNF144A, RNF216, RORB, RPL17-C18orf32, RUFY3, SATB1, SATB2, SCRN3, SENP1, SH3GL3, SHPRH, SKIL, SLC15A4, SLC1A3, SLC1A4, SLC26A2, SLC2A12, SLC30A1, SLC30A9, SLC4A10,
SLC4A7, SLC5A3, SLC9A9, SLF2, SLITRK3, SMAD7, SMCHD1, SMG1, SMG6, SNAPC3, SNX13, SPOCK1, SPRY4, SREK1, SSX2IP, ST6GALNAC3, ST6GALNAC5, STAG1, STAM, SUV39H2, SYNE1, SYNE2, SYT4, TAB3, TADA2A,
TATDN2, TBC1D17, TBR1, TENM2, THBS2, THNSL1, THSD7A, THY1, TLN2, TMEFF1, TMEFF2, TMPRSS7, TMTC3, TNKS2, TNR, TNS1, TP53BP1, TPP1, TRIB1, TRIM59-IFT80, TRRAP, TSPYL5, TTC14, TTC28, TTC39B,
TTLL7, TTN, TUBA8, TUBGCP4, UBR1, UBR2, UBTD2, UGCG, UNC5A, UNKL, USH1C, USP25, USP4, VAT1L, VAV3, VCAN, VPS13A, VPS13C, VPS39, VWDE, WBP4, WDFY3, WDR44, WNK3, XRN1,
YOD1, ZBTB11, ZBTB18, ZBTB20, ZBTB33, ZBTB5, ZDHHC23, ZFYVE1, ZFYVE16, ZKSCAN1, ZNF318, ZNF451, ZNF598, ZNF623, ZNF780B

Targets supported by HITS-CLIP, qCLASH, sRNA-Seq (2):
IGF1R, UCHL1

Targets supported by HITS-CLIP, sRNA-Seq (228):
AAMP, ABCD3, ACAT2, ACSL3, ACTN1, ADNP, AGAP3, AKR1B1, ANKFY1, ARCN1, ARF6, ARL4C, ARMCX2, ARPP19, ASPH, ATP2A2, ATP2B1, BAZ1B, BAZ2A, BCAR1, BUD31, C6orf62, CANX, CCNB1IP1, CCNI,
CDC25B, CDH13, CDH2, CEMIP2, CHD4, CLTC, CMTM6, CNN3, CNOT1, CNOT6, CNOT8, COL4A1, COL4A5, COPS2, CORO1C, COX7C, CPD, CPSF6, CTBP2, CTSL, DDX6, DEF8, DNAJC21, DST, DYNC1I2,
DYNC2I2, EIF4A2, ELP1, ELP2, EMC1, EML4, ENO2, EPAS1, ERP29, FAM120A, FAM91A1, FBXO11, FBXW11, FEM1B, FN1, FUBP3, GALNT1, GNB5, GNL2, GOLGA4, GPD1L, GSTK1, GSTM3, H3-3A, HNRNPUL2,
HPCAL1, HUWE1, IARS1, INSIG1, IPO7, IQGAP1, ITGAV, ITPR1, KPNB1, KRT10, LAMB1, LAMC1, LARP6, LRPPRC, LSR, MADD, MAGT1, MAP2K1, MAP3K20, MAP4K4, MARCHF7, METAP2, MICU1, MRPL22, MRPS33,
MRRF, MSI2, MTOR, MYO1C, NAA50, NAPA, NBR1, NCBP2, NCKAP1, NCOA7, NDC1, NDFIP1, NDUFAB1, NEO1, NIPA2, NOL10, NOL11, NRP1, NSD2, NT5DC1, NTN4, NUCKS1, OGA, ORMDL1, PAK2,
PAPSS1, PARP2, PDCD4, PDK4, PGAM5, PGD, PHGDH, PJA2, PLEKHB2, PLPBP, PODXL, PPFIBP1, PPIP5K2, PPP1CB, PPP2R2A, PPP4C, PPP4R3B, PRIM1, PRKCD, PRPF40A, PRPF8, PSAP, PSMD12, PSMD13, PTBP3,
PTPN11, PYGB, QRICH1, RAB14, RAB9A, RABEPK, RABGAP1, RANBP6, RARS1, RBBP6, RBM23, RBM25, RBM5, RIPOR1, ROCK2, RPL19, RPL5, RPL7, RPS14, RRM1, SCCPDH, SCD, SEC11A, SEC31A, SEC62,
SECISBP2, SEPTIN2, SEZ6L2, SF3B3, SKP1, SMARCD1, SMG7, SNRPB, SNRPG, SNRPN, SNURF, SNX14, SON, SORT1, SPG21, SRRM1, SRSF1, STT3B, SUPT5H, TACC1, TAX1BP1, TBCB, THBS1, THSD4, TIMM8A,
TIMP3, TMBIM4, TMEM245, TMEM248, TNFAIP1, TOP1, TRA2A, TUBB, TXNDC15, UAP1, UBA1, UBE4A, UBR5, UQCRH, USO1, USP11, USP34, USP7, VAMP3, WBP11, WNK1, WRAP53, XPO5, XPO7, YWHAB,
YWHAZ, ZDHHC9, ZNF532

Targets supported by Luciferase Reporter Assay (3):
SLC16A1, SRSF11, TTK
